Middle Ear Cholesteatoma
Homo sapiens, Harmonizome dataset DisGeNET Gene-Disease Associations

Link: https://www.disgenet.org/browser/0/1/0/C0155490
Set type: disease
Association: gene-disease associations curated from genetic association studies
Measurement: genetic association by data aggregation from genome-wide association and other genetic association studies

Genes (29):
BMP2 CDSN CKAP4 CXCL8 DEFB103A DEFB103B DEFB4A DEFB4B EGF EGFR ERBB2 EREG FGF7 IL1A IL1B ITK KRT13 KRT16 NES PGF PSMD10 PTGS2 RPE65 S100A7 S100B
SLC22A3 SLPI TP63 UVRAG
